Organism: Homo sapiens
Source: ChIP-Atlas target genes
Method: ChIP-seq peaks within 1 kb of the transcription start site, averaged over public experiments; at most 1,000 genes are listed

Genes ranked by mean peak score (220):
MTRNR2L8, SKA3, MRPL57, MTRNR2L2, MTF2, ERCC6L2, DENR, ASH2L, RC3H2, SLC25A11, RNF167, NANP, MAK16, RPS19, NAA38, CYB5D1, SCRIB, PCMTD1, TMEM18, SLC25A28, PUF60, CDK12, PSMD5, SPDL1, WDR77,
ATP5PB, RICTOR, ANK1, ZBED11, SECISBP2, ARF3, H4C12, H4C15, H4C14, RMI1, HNRNPK, YOD1, STARD4, H4C11, BTBD10, GGH, FLOT1, NBN, ZNG1E, C8orf88, BANP, RPS20, UPF3A, ZNG1F, ZNG1C,
ZNF706, MATR3, ANKFY1, ENTPD4, ZZZ3, PABPC1, USPL1, HMGB1, AKAP11, KRABD2, CZIB, RPS11, NCAPG, TARDBP, UBE2D3, MAPK14, H2BC18, SKIDA1, LAMP1, DZIP3, CIP2A, SMG5, ACAA2, NFYC, SDCBP,
PDE7A, STYXL1, FUBP1, DNAJB4, SLC25A46, PYGO2, LOC101928120, FANCC, ASXL1, AGO3, PINX1, NBPF1, LRRCC1, ZNF248, DCAF10, C5orf24, MMS22L, TOMM5, TATDN1, NDUFB9, H4C5, FZD6, DCTN6, DNAJC9, TMEM242,
NFIB, SUMF2, HMGN2, CXCL1, ZBTB2, TUBGCP5, FNTA, MICU3, CCNG1, TRAPPC2, TAF4, SEMA3C, OFD1, AHR, PLEKHF2, IREB2, VPS28, SRSF10, UBE2V2, NR2C2, VDAC3, DVL2, PBRM1, GNL3, SRSF11,
RAD21, LYPLA1, EIF3E, TRIQK, OARD1, NFYA, RMDN1, CSDE1, C7orf25, ERLIN2, COX20, CNTLN, TNKS, SLC25A32, MTF1, MSRA, DCAF13, MPDZ, DMTF1, QKI, KAT6A, VPS37A, RFX3, CNOT7, CDC7,
LUC7L2, ZFAND1, SARAF, FH, SNX14, SEC22C, NKTR, MATCAP2, ANLN, NSUN3, DHFR2, CAAP1, ZNF18, YTHDF3, DSCC1, SRSF5, SDR39U1, EBAG9, ZNF326, ZKSCAN2, SETD5, SEPTIN7, AGPAT5, ZNF335, YAE1,
TUBA1B, NFKBIZ, IFRD1, HNRNPH1, RBM26, CHMP7, CHAMP1, WDR82, WASHC4, SUCO, POLR3D, TMEM267, TMEM183A, RNF139, RIPK2, L3HYPDH, JKAMP, CCDC90B, SETMAR, INTS9, HMBOX1, TUSC1, SREK1, ITGB1, RECK,
PITPNB, CCAR2, TNPO1, PCM1, CXCL2, TCAIM, NRG1, LACC1, CCDC122, CFAP418, C1orf53, SSBP2, MTDH, AHCY, CCDC85B, YWHAZ, DICER1, MMP2, IHH, IL5

Factor: SOX4 (SRY-box transcription factor 4)
